Organism: Homo sapiens
Source: ChEA3 tissue library, brain
Content: genes co-expressed with the factor in samples of this tissue

Co-expressed genes (300):
HCFC2P1, RBMY2KP, UBE2D3P3, GS1-165B14.2, ADAD1, RP11-624D20.1, CTD-2562G15.2, RP11-557J10.3, ENPP7P14, CHCHD4P3, RP5-878I13.2, TAS2R64P, OPN5, HNRNPKP5, RP11-1070B7.2, COLQ, ZSCAN12P1, SERPIND1, RP11-373N22.4, AKR1B1P2, AC007327.6, RP11-666O2.1, KB-1572G7.4, RP11-384L8.2, RP11-731D1.3,
RP11-38O23.3, RP11-814M22.2, RP11-137P24.5, RP5-1003J2.4, MTCO1P39, RP11-114N19.5, RP11-169D4.4, RP11-349A22.3, RP11-98L5.5, KRT126P, RP11-217F16.1, RP1-188K17.2, RP11-317P15.6, SETP10, RP11-146F11.3, RP11-60E8.3, RP11-424E7.5, RP11-3B7.7, CTD-2007F2.1, RP1-151B14.9, RP11-556I14.3, CTA-150C2.20, MTND3P21, CRIP1P2, MTND4LP22,
RP11-363E6.1, TRAJ19, RP11-640N20.5, AC090283.3, RP11-393B14.2, SPTLC1P2, RP11-478H13.4, PDCL2P1, OR9Q2, RBMY2NP, RP11-678G14.6, RP11-95P2.4, RP11-593P24.4, RP11-2P2.1, MARK2P5, RP11-279O22.1, RP11-289I10.3, USP9YP18, RBMY2HP, GRAMD4P4, SERPINA15P, RP11-56P9.8, REXO1L6P, OR5W2, RP11-578F21.13,
RP1-90J20.10, OR7G3, TRAJ48, RAB28P1, RP11-80F22.8, CFTRP3, AC011233.2, RP11-443B9.1, MTCO2P9, RP11-111N20.4, MEMO1P5, OTX2P1, RP11-536P16.8, RP1-321E8.4, IGLV2-34, RP11-810P12.6, RP11-241K18.2, RP11-632K21.7, RPS29P25, NENFP3, RP11-96F8.1, OR13Z1P, MTND1P4, AC112220.2, RP5-1051D14.2,
YWHAEP2, CRIPTOP1, ZNF736P3Y, RP11-500G9.1, RP11-504E21.1, RP6-166C19.14, CTD-2535P7.2, RP11-175M2.1, RP11-272P10.3, RP11-782E2.2, CTD-2526A2.6, RP11-311H10.7, AC106901.1, ARL2BPP1, DNAAF11P1, RP11-1217F2.19, NUP210P2, POM121L12, OR8A3P, OR8J2, RP3-495O10.1, RP11-767C6.1, RP11-216P16.4, RP11-185H22.1, AC063979.1,
MTCO3P5, AC005176.3, TRAJ31, LIN28AP2, YWHAEP3, VN1R64P, IGLVIV-59, CSN1S2AP, CTD-2258A20.3, RP11-738O11.12, OR10D4P, RP11-12D5.4, RP11-15J23.1, TRBV17, OR6C72P, RP11-1325J9.1, RP11-483E23.7, DUXAP11, USP9YP35, AL355480.2, RP11-161P17.2, AC123900.2, AC136616.2, CTD-3187F8.6, PGBD4P5,
RP11-1109M24.12, FTH1P6, RP11-88H1.1, CTD-2272G21.1, SLC20A1P3, RP11-388E23.3, RP11-569H17.1, DUX4L31, SLC2A13P1, AC007064.29, CTD-3093B17.2, UBA52P9, HNRNPDLP3, RP11-359P18.2, LLPAC-136A2.1, MTND1P7, CYP3A54P, MRPS36P3, AC092628.3, AC010141.8, AC006366.3, MTCO2P32, OR5M14P, RP11-157B13.1, RP11-157B13.14,
RP11-803B1.3, OR6C65, RP1-142O9.2, RP11-81B23.1, CTC-360J11.6, OR5J7P, XXBAC-BPG299F13.15, RP11-191A15.1, RP11-723C11.2, SIGLEC21P, RP13-644M16.3, AC006548.26, RP5-1077B9.5, DEFB127, RP11-515C16.1, BTBD7P2, AC010967.1, SDAD1P3, RP11-344G13.2, RP4-552O12.1, TRBV16, RP11-440D17.1, RP11-341G2.3, RP11-779O18.4, AC090955.5,
PIGQP1, TRAJ18, TOMM22P3, KRTAP15-1, LARP7P1, CH17-212P11.8, RP11-131M6.3, RP11-15D14.2, CSN2, RP11-505K1.1, GU182357.6, RP5-862K6.4, RP11-407N17.2, CTC-258N23.3, TRAJ61, MTND6P8, RP5-905H7.6, RP11-345P4.11, RP11-313E19.1, RP5-837O21.8, TUBBP11, OR4A19P, TSPY6P, CTB-113I20.1, RP11-468N14.4,
RP11-693I21.1, OR8J3, CTC-394G3.2, RP11-169D4.3, AL645922.1, CR753845.1, IGHVIII-67-2, AC083760.1, OR8I1P, AC007136.1, RP11-419N10.6, NEK4P3, CTD-2269E23.4, CDY14P, CDY23P, RP11-993B23.1, ANKRD54P1, CHEK2P5, RP11-392L5.2, RP11-313I2.6, RPS12P15, RP11-169E6.3, RBMY2YP, OR5BN2P, RP11-343C2.10,
DEFB105B, TSPY12P, RP3-358H7.1, OR52J3, OR8L1P, AC092601.1, VN1R25P, IGLVI-20, SEPTIN14P1, RPL39P28, MRPS17P3, AC005034.2, RP11-665E10.1, TRAJ2, AC004022.7, RP11-73E17.3, RP11-1281K21.10, RP11-521D12.4, KRTAP9-11P, ELOCP4, RPL35AP22, CRPP1, IGHVIII-47-1, SOCS2P2, TRAJ10,
RP11-797H7.6, RP11-419C5.3, IGLV3-31, RP11-368M16.8, RP1-292L20.2, RAB11AP2, AP000351.4, CTD-3051L14.14, OR2AM1P, OR10J7P, FGFR3P1, PRSS3P3, RP11-118E9.1, AC010086.1, CYP3A137P, RP11-543F8.3, RP11-435I10.6, TRAJ9, RP11-291O7.1, OR5H1, IGHVII-49-1, RP1-93L7.4, RP11-321E2.12, AC006445.1, OOSP1P1

Transcription factor: PROP1 (PROP paired-like homeobox 1)
